# TG(18:1(9Z)/20:4(8Z,11Z,14Z,17Z)/20:4(5Z,8Z,11Z,14Z))

Organism: Homo sapiens
Source: Harmonizome dataset HMDB Metabolites of Enzymes
Set type: metabolite
Association: protein-metabolite associations by manual literature curation
Measurement: association by literature curation

Genes (34):
- CPT1A (carnitine palmitoyltransferase 1A)
- PNLIPRP2 (pancreatic lipase related protein 2 (gene/pseudogene))
- CES1 (carboxylesterase 1)
- CEL (carboxyl ester lipase)
- MGLL (monoglyceride lipase)
- CETP (cholesteryl ester transfer protein)
- APOA5 (apolipoprotein A5)
- PNPLA3 (patatin like domain 3, 1-acylglycerol-3-phosphate O-acyltransferase)
- LIPE (lipase E, hormone sensitive type)
- LIPA (lipase A, lysosomal acid type)
- PLB1 (phospholipase B1)
- PNLIP (pancreatic lipase)
- LPL (lipoprotein lipase)
- APOB (apolipoprotein B)
- MOGAT3 (monoacylglycerol O-acyltransferase 3)
- MOGAT1 (monoacylglycerol O-acyltransferase 1)
- LIPG (lipase G, endothelial type)
- DGAT1 (diacylglycerol O-acyltransferase 1)
- LIPF (lipase F, gastric type)
- CD36 (CD36 molecule (CD36 blood group))
- PNPLA4 (patatin like domain 4, phospholipase and triacylglycerol lipase)
- CPT1B (carnitine palmitoyltransferase 1B)
- LIPC (lipase C, hepatic type)
- APOA4 (apolipoprotein A4)
- DGAT2 (diacylglycerol O-acyltransferase 2)
- P4HB (prolyl 4-hydroxylase subunit beta)
- MTTP (microsomal triglyceride transfer protein)
- APOA1 (apolipoprotein A1)
- SLC27A1 (solute carrier family 27 member 1)
- PNLIPRP1 (pancreatic lipase related protein 1)
- APOE (apolipoprotein E)
- CPT2 (carnitine palmitoyltransferase 2)
- APOC3 (apolipoprotein C3)
- MOGAT2 (monoacylglycerol O-acyltransferase 2)

Link: http://www.hmdb.ca/metabolites/HMDB50210
